MYB55 binding targets
Arabidopsis thaliana, Plant Cistrome DAP-seq (O'Malley et al. 2016)

Family: MYB
Product: myb domain protein 55
GEO sample: GSM1925454
Assay: DAP-seq on PCR-amplified, unmethylated leaf genomic DNA
Peaks: 10051
Target rule: peak summit from 1,000 bp upstream to 200 bp downstream of the gene start

Genes with a peak near their start (2555):
TOM20-4, ATL15, ABCG23, AT1G21470, AT1G35830, AT2G35450, AT4G17740, AT4G05030, AT5G52552, AT3G13680, STRS1, AT2G30850, AT5G25080, AT4G39130, AT4G13710, AT1G11360, TBL43, AT3G14830, AT3G49820, AT5G43190, AT1G08160, AT4G19570, AT1G21440, AT3G23390, AT1G76330,
G18F, AT5G11880, AT1G66820, AT3G29630, OFP17, TOC75-IV, SNRK2.2, AT1G64460, AT3G62735, AT5G41109, RRP41, AT5G20500, CAT2, MYB33, PHOS32, PPa5, AT5G53720, NAC057, FUT6, AT2G29600, AT3G52790, AGO7, UGT71D1, AT1G56230, AT5G43930,
AT1G29960, AT4G23390, AT2G14870, AT5G35604, AT3G50685, AT1G56310, HB52, ATHXK4, AT1G73325, ZAT6, AT2G05755, AT1G50930, AT3G62180, AT5G35290, AT5G26717, AT1G63230, AT5G36920, AT5G48710, AT3G62730, AT4G31070, PAL4, CA1, APK, SPL7, ESC,
AT1G32020, AT4G24975, AT1G15120, AT2G28410, RPT3, AT1G48990, AT4G26790, AT4G01575, AT5G44360, AT3G03580, AT1G23710, OEP16-3, AT5G10410, OLEO3, CYP71B8, AT1G06000, AT3G24600, AT5G24460, AT4G15960, AT5G40190, AT5G18740, AT5G40690, AT3G60075, LEA, AT1G04840,
AT5G45470, AT1G65907, AT3G02880, MEF21, AT5G47030, ORP1D, HSFA9, NEF1, IQD3, BASS2, AT3G52350, AT2G45290, AT1G17430, SWEET10, AT4G10430, CYP71B10, AT1G12000, AT4G34920, AT5G01595, AT4G05095, BCAT4, AT3G10840, ATOBGM, AT1G26815, AT1G47940,
AT1G44940, AT4G23885, AT1G24270, AT2G46120, LUL3, AT5G20820, AT2G43640, AT2G31215, AT5G27890, EIF4G, ACD32.1, AT3G49320, AT4G30470, GATL5, AT2G44710, AT1G77700, AT4G03480, NUA, AT4G22050, AT2G17110, MUR1, SNOR108, AT5G56260, WOX10, AT5G05640,
AT5G47710, AT1G28280, AT2G25970, AT2G01600, EB1B, AT3G20620, AT4G25707, AT1G69150, AT4G22110, HMA4, AAE18, AT1G35545, CKL2, AT5G37690, GUN1, GAUT2, RARE1, GL2, NAC096, MIR168b, AT5G55565, RAB7B, TET17, AT1G45231, AT5G08720,
PGAZAT, AT1G70050, COR15B, NRT2.3, BT5, AT1G23052, AT3G11720, AT4G04670, AT3G47840, AT5G39410, AT3G61723, MBR1, RAD23A, AT3G17500, AT1G50180, PIP1;5, AT1G75163, AT1G55790, SEF, AT3G54530, SK20, AT5G53100, NUDT7, AT3G11150, AT2G43390,
AT2G43770, AT2G22600, AT4G21213, AT3G63445, TT4, AT5G42060, CLT1, SUC2, AT2G36881, MLP168, AT1G24210, AT2G45910, EMB1135, TPD1, AT3G60710, AT2G43630, AT1G22830, PAS1, AT1G66020, AT2G27940, AGP40, AT4G28460, GolS10, U2AF35B, NEK5,
ABCG34, AT3G49330, ZFN1, AT5G11990, HCF152, CLPB4, AT2G16668, AT5G55680, NPQ1, MEE60, AT5G25640, AT5G56770, DJ1F, AT1G01115, AT2G43340, AT5G48110, AT3G45680, HAT2, AT1G53801, LAC6, CLPC1, AT2G44130, AT3G04780, RUL1, LPLAT1,
NAC036, AT3G10260, AT2G14692, AT4G12870, AT5G51920, AT5G14520, ZFP8, AT5G53240, AT3G01830, KCS6, AT1G76070, PTB2, ROP1, CP12-2, AT1G74730, AT1G02770, SNL4, CEL5, LUP5, AT5G12090, ABCG26, MIR843, CYP86A4, AT1G78550, AT1G19485,
AT1G77932, LPP3, AT1G03920, AT3G15010, PRA1.A3, CYP721A1, HEXO2, AT1G07220, AT2G30150, GILP, ATG12A, AT5G06450, APO1, AT4G27570, AT5G57670, RTM2, AT3G10060, MBD11, TEL1, DFL2, AT1G78230, STS, AT2G43375, AT1G60300, AT4G14190,
AT5G47400, CYCP1;1, AT2G38240, BIL4, RLP27, AT3G52285, PIP2;5, AT2G18917, AT4G02410, TDP1, AT4G27190, TOP1ALPHA, AT2G40070, AT2G14520, AT2G28940, MIPS3, OFP5, MIR838, AT1G33350, FAR6, AT5G63480, AT4G20390, AT1G63140, AT1G50950, AT5G45730,
AGL75, AT1G65090, RALFL24, AIP3, AT1G79300, SHS1, AT5G66830, AT3G14320, CPFTSY, AT5G56075, AT3G24610, AT5G01849, RABA4D, AT4G05460, AT4G18280, AT3G11450, AT3G46150, BIA1, AT2G14760, VGDH2, AT2G38823, AT1G31710, AT3G14600, AT3G19900, VFB3,
AT1G05450, AT5G63040, MYB7, AT3G22450, NIP7;1, GUT2, AT1G06560, AT5G66580, AT1G06470, AT1G78750, ULI3, AT3G26445, AT4G17280, SK42, AT5G24650, AT5G65300, AT4G39230, HAT3, AT5G66090, AT4G17975, LHCB6, AT3G49840, AT3G12540, CP12-3, AT4G00525,
LSH9, CPK34, BAN, AT2G17210, CUE1, AT5G10160, MPK1, AT2G33051, CYCD3;1, MIR393b, SOT17, AT1G49800, SSP4, AHA10, AT2G18890, FLA11, AT1G51560, CRR3, MEE22, KAT5, CB5-B, AT5G41580, AT1G75160, AT4G18335, AT2G10260,
GSTU20, AT1G78420, GH9A3, AT2G17680, MIR171c, PRP39-2, AT5G02540, AT3G08630, ARFA1F, HTB2, REV3, ERD2B, AT4G25635, AT1G52630, UGT78D3, AT4G39530, UGT85A5, AT4G12380, AT3G04300, AT5MAT, AT1G68650, SBT5.4, AT3G29034, CASP4, ATG18H,
UNE7, SAM1, AT1G68585, MPK10, AT5G47530, AT5G52965, AT4G26483, AT3G09760, AT2G42760, VDAC1, TIR, AT1G05980, AT4G27020, AT4G36648, RHL41, AT3G23460, AT4G36610, AT1G74360, AT4G14096, GH9B11, AT2G44640, WPP1, AT3G13600, ASG4, DET1,
AT1G05270, MIR167d, GLP5, BPM4, AT3G05230, ACP1, AT4G39970, CYP83A1, AT5G64816, AT4G28350, AT1G29880, AT5G24810, AT1G52860, AT3G61755, AT2G39440, NPGR2, AT3G12410, AT3G13228, CYP86C1, AT2G17710, AT4G08967, AT4G27130, SAG13, AT1G77682, AT1G15290,
AT3G18120, AT4G36945, AT4G38690, AT5G22020, AT5G27889, AT5G42405, AT5G51980, GTR2, CDKD1;1, AT4G30670, NAC069, RSZ22a, PnsB4, ftsh7, AT5G45113, AT1G07795, VPS34, AT5G16330, AT3G45580, AT1G63100, AT1G21530, AT1G22470, AT1G32630, AT3G16710, AT1G64625,
AT5G23360, AT4G38781, AT4G03220, EDA4, AT3G11160, AT1G07520, AT2G04400, AT3G11630, AT2G27360, KCS10, AT2G20470, AT1G23560, AT1G26200, AT2G11522, AT5G59770, AT1G52315, AT5G47130, HXK1, AGL83, AARE, IDL1, PUX5, AT2G21570, ZAT11, RUXF,
AT2G05752, AT5G42200, AT5G20400, AT5G02580, LPR1, F3H, AT4G00238, AT3G02460, AT4G16447, AT1G15190, AT2G15710, AT5G57860, AT5G34780, AT5G20090, AT5G05985, RALFL31, SKIP2, AT1G75720, AT3G20510, ERG28, ABCI12, UGT78D2, FD3, CYP96A4, AT5G37430,
AT5G53635, BGAL8, AT2G45620, AT1G04140, CRK12, AT3G43829, LpxK, EMB2745, PSD3, AUG5, OEP6, AT2G36500, AT3G05400, AT1G08005, AT4G30750, GRP23, DUF4, AT1G24010, AT5G51140, AT5G15200, MYB43, AT4G25980, SHM4, AT5G66010, AT5G61530,
MAPR3, AT5G51910, AMI1, AT2G21430, AT1G71691, AT5G60000, AT3G46630, SBP2, AT3G27500, AT2G30840, AT1G20967, AT2G42060, NAC058, AT3G24510, AT2G21360, AT3G23300, AT1G24030, PSF2, AT3G26950, GDU3, DRP5A, ARF1, PPa6, AT3G28216, AT1G04171,
DRL1, MUB4, NOXY38, AT2G24880, AT4G31075, THO5, DER1, CRS1, AT2G29070, AT2G22110, HPR, ASF1B, AT5G58000, AT1G77010, AT5G48530, AT1G74570, ZEU1, OGG1, BTF3, ATU2AF65A, HSD6, AT1G14345, CRLK1, AT2G21990, AT1G19190,
MAT3, AT1G55090, AT5G27967, AT4G01703, AT1G10020, AT5G38720, AT5G36100, AT4G37880, AT3G04750, AT2G03460, AT5G36230, RING1, AT2G31850, AT3G48840, AT3G17845, AT1G73655, AT4G29030, TOPP6, AT3G49890, AT1G28400, AT3G54630, AT5G24640, J20, AT1G06550, AT3G20555,
AT4G28770, RGTA1, CYP710A2, AT3G53370, AT2G30160, AT4G37022, AT4G31320, AT1G23350, AT1G72120, AT1G20100, AT4G39320, EXO70G2, AT3G26616, CYP705A6, AT5G16740, TT7, AT5G16680, AT3G49055, SEP1, NF-YC7, AT2G25360, AT3G29080, EMB1144, AT5G36260, CYP704B1,
COL2, AT2G16020, RD19, OMR1, AT3G54980, AT1G20220, YLS2, AT2G30032, AT4G25690, AT1G66650, LBD13, ABCG2, AT5G33421, FLA6, AT2G35208, ASL9, AT4G27620, HEMG2, AT3G24535, PDH-E1 BETA, AT2G11773, AT3G50337, PROPEP3, AT1G49390, AT2G45685,
AT1G27461, SGB1, AT1G63290, AT5G17730, AT3G03160, CYS2, VAMP726, AT2G19680, AT4G10260, AT5G52550, AT5G39020, PYL1, AT1G58170, PEPR1, AT5G53990, AT5G56570, AT1G16180, AT5G62580, GER1, AT3G02450, AT5G40700, ATMS1, AT3G11460, AT2G06090, AT1G29070,
ETG1, AT5G01850, AT1G26160, AT2G46490, QQT1, AT1G36675, AT5G20100, ATG8E, ABCG33, AT5G23820, AT4G19645, AT5G06970, AT2G27285, AT1G52820, AT1G28820, GCD1, AT4G21926, WNK4, CKS, AT5G55980, CYP79A3P, GATA17, AT4G09965, SAUR21, AT5G39560,
4CL1, AT2G31210, AT5G11410, AT5G17795, AT2G28710, RHA1, ATPMEPCRD, RNEE/G, AT5G09840, SGR9, UGT76E1, AT5G65533, AT5G27470, MAM1, AT1G52540, AT3G25795, emb2458, PHB5, AT4G11020, AT3G29310, AT2G37500, XRCC2, AT1G36942, AT1G72410, EMB269,
AT5G65535, AT3G61750, SRS6, HPR3, RKL1, AT3G16650, BCDH BETA1, AT1G33710, AT1G23940, ACR11, AT3G61980, HSP93-III, TRFL1, AT1G29380, AT1G12050, AT2G44660, AT1G44990, LIP1, AT1G35181, AT4G34090, OASB, AT2G21340, FACE2, AT1G08165, AT2G06040,
RPD1, AT1G26300, AT2G45870, AT3G44400, LCV1, cpHsc70-2, HUB1, AVP1, VAMP725, NET3C, RBOHA, CYP77A9, SEN1, APR1, IQD23, AT3G55640, LSH1, AT5G58540, AT5G16720, AT2G29710, AT1G05925, AT2G29628, AT2G31810, AT5G43690, SIEL,
AT5G14410, AT3G50350, UVI4, FOA1, ALDH6B2, TSB2, AT5G61510, RKF2, AT5G35480, AT1G18735, AT3G12100, AT2G46290, AT1G75570, CYP79B3, AT1G06002, AT2G17787, AT1G15385, AT1G66480, AT3G11640, AT3G12950, AT2G25355, AT1G20950, TOM6, AT3G23750, CCD1,
ABF2, GAMT1, AT3G29095, AT5G24750, AT3G47980, MIR833a, AT1G03650, AT1G19715, KAB1, AT5G22100, AT2G43800, PH1, AT5G37350, HBP5, AT2G01175, AT5G50360, AT1G75166, AT5G19950, AT4G09880, AT2G43386, UGT71B6, AT5G13970, RGL1, AT1G44780, SNOR105,
AT4G14090, AT5G22070, AT3G24420, SYP121, AT1G76370, GAMMA CAL1, AT5G15790, AT3G50505, AT5G16340, AT1G06340, AT1G63870, PLP8, AT4G05240, IAA13, AT1G79290, SQP1, AT5G02505, AT4G22820, AT2G24020, CIP7, ENA, PAL1, ATMAP65-6, BBX16, SCPL19,
AT2G32190, WAK4, AT3G20390, AT3G62220, AT1G77500, BZIP17, NPQ4, SKP2A, AT3G19085, RWP1, AT2G18310, WRKY66, ETC2, AT2G38010, EMB2762, AT1G34480, SYP52, AT5G16040, AT1G19660, TRM31, ENODL5, AT5G55320, AT1G02420, AT3G60260, PIL2,
AT1G44920, MYB3, AT5G07570, AT1G44608, DFR, AT1G73110, AOP3, AT4G28405, AT4G03140, AT2G37478, ABCB26, AT2G35130, MLP423, AT1G72880, AT5G43020, RLP55, AT5G66340, SMO2-1, AT5G03480, AT2G14710, AT3G61800, AT4G28775, POM1, AT2G43700, AT4G32140,
AT4G01915, AT1G48860, GXM2, NRPE3B, AT3G53100, FADA, AT3G13226, AT5G03944, FOLK, AT3G51050, AT1G35333, AT5G02570, AT3G06035, AT3G27360, AT2G28105, AT2G47680, AT4G29550, AT5G12300, MBD9, AT5G52150, AT5G46660, NAC088, UGT74B1, PAP29, AT5G26262,
AT3G02670, AT3G48060, GRX480, AT1G05860, AT3G33530, AT1G19130, AT2G18320, GATA5, AT4G32470, AT3G61270, AT1G26208, NAC015, AT4G21630, AT4G26380, MIR396b, AT3G51230, FLR1, AT5G41940, VAP27-2, AT5G65540, ELC, IMPA-8, MIR413, NGA3, DSK2,
CKX4, TT2, LBD20, AT5G54095, AT1G23650, SDH2-3, AT5G65340, MAPKKK14, AT1G28815, LAC13, AT3G19120, AT4G30240, AT3G43290, PD1, UMAMIT37, AT1G24350, MIR858a, AT4G14905, AT2G29040, SP1L4, AT3G26770, AT2G37880, AT1G68080, HRD, CSLE1,
GSTF12, PSBP-1, chx28, COB, AT4G00232, AT4G12710, AT3G06670, AT5G52080, CESA4, AT2G23910, AT3G28440, ACT11, AT3G29305, AT1G31960, CNBT1, AAP3, PWP2, PAL2, NF-YC4, AT5G35300, AT5G20390, AT3G51270, AT1G72110, AT3G48810, AT5G61750,
AT4G31200, AT2G32090, AT5G27120, AT5G14970, AT1G48840, AT5G60980, GRP5, CYP716A1, AT2G36295, WAKL1, AT3G17130, DHS1, AT2G46560, AT2G36140, TET14, AT3G42728, AT1G26500, CESA9, AT1G76065, AT4G39550, MAPKKK18, SMP1, AT4G25580, AT1G25550, RHS8,
FLA9, AT3G13590, LBD11, MKP2, AT1G12230, MIR869, AT4G24840, AT4G21640, HAG2, BBX19, ACYB-2, AT5G67540, ACBP2, CPN20, RPA, AT1G65570, AT3G21790, NRPB11, AT1G49490, AT1G55210, EIF3E, LOX6, AT3G57340, AT1G64628, AT4G10265,
HCD1, SERAT2;1, MYB56, AT3G11320, AT3G18580, AT4G26990, AT4G33565, KCS19, MIR823, AT1G75560, AT2G33255, AT5G03180, AT4G03405, AT4G12530, AT5G58450, AT3G09430, AT1G73530, AT1G62333, AGL94, RPT2b, AT2G43720, AT4G28340, AT4G26980, AT3G59940, AT2G36410,
GATL4, AT3G61678, AT1G47280, AT1G31390, AT5G02870, AT1G23220, AT4G11290, AT5G17090, AT5G02330, APX5, TSBtype2, AN, AT1G80970, AT3G49730, AT1G68860, AT4G22753, AT4G16855, TBL33, AT4G14548, AT1G53950, AT5G40710, AT5G26960, RALFL32, CUL3B, AT3G54680,
AT5G11020, SIR, CRK32, PnsB5, CRR21, FRA1, RAD52-2, AT5G02510, PDIL1-4, AT2G40008, SYP61, LAZ1, AT1G71110, WRKY24, AT5G14360, AT3G05725, AT5G14035, XTH25, EXPA20, AT3G08890, bZIP3, AT5G10060, AT3G45840, AT5G67090, AT5G17820,
AT3G26040, IPK1, AT2G04680, AT3G19460, UGT72B3, PSBP-2, AT3G09000, XRN3, AT1G02110, TPX2, GH9B5, SOT12, CPK33, AT1G75295, CYP93D1, AT3G04590, AT1G06010, AT2G34590, AT5G17910, AT1G22065, BGLU46, YUC11, SCL30, MYB4, PID,
AT1G75150, CDC48, AT2G11890, AT5G44760, AT1G21420, AT2G45180, EIF3B-2, GLB1, AT5G09880, AT5G46900, AT1G72230, NCRK, MTHFR2, AT2G24330, AT1G21930, AT4G31080, ADT1, AT4G27900, AT3G51642, AT2G20921, AT5G67200, AT1G24360, UCC1, AT4G04750, AT4G03020,
AT1G68845, IIL1, AT2G27385, AO1, RDUF1, UAP56a, LOG5, IAA28, SLG1, AT1G58390, AT4G12210, PSK2, AT4G08868, AT2G44630, AT5G35450, AT3G48880, AT4G25692, UGT71C1, AT5G25230, AT3G11405, AT3G20270, XK-2, RAN4, AT4G02340, AT3G22600,
AT4G36808, AT3G49220, ELF7, AT3G60210, ENODL4, AT1G49460, AT3G22540, AT5G15180, SESA1, AT1G68960, AT5G19510, AT3G18460, AT3G61680, MIR866, RIN4, AT3G07750, AT5G02850, CKS1, AT5G58784, AT1G29850, AT5G45700, AR192, FAD3, AT5G54067, AT1G34280,
AT3G04160, AT3G47836, AT4G05620, AT5G53710, NAC024, AT1G78560, AT5G23550, AT2G04410, AT2G06845, AT1G21928, AT1G64580, AT5G24080, AT1G75180, AT2G22420, AT2G43420, VPS45, AT2G01010, DRH1, ATHSRP54A, AT4G29970, AT4G18690, AT5G14530, AT1G56020, AT3G49450, AT3G24840,
FMO GS-OX1, MFDX2, AT1G69910, AT3G44440, ENODL12, AT1G09390, ABCG32, AT1G24110, SURF1, GRF12, UBQ3, AT5G08500, AGL61, AT2G17020, AT1G75190, AT2G24460, AT1G20816, AT5G14980, AT5G21100, AT1G01230, SNX2b, AT4G07380, RMA3, AT3G08636, AT4G39235,
AT1G68850, CHX23, CXE12, AT5G42310, AT2G44760, EXO70H2, AT5G44720, AT5G58787, AT1G51650, CYP94B2, AT5G47540, AT5G47700, AT3G11825, AT4G36820, AT1G26620, SDR2, AGL52, AT3G51560, AT1G47480, AT3G14380, CHX21, AT5G02240, AT2G19385, AT1G60000, NF-YA6,
AT5G19570, ECA1, AT5G14120, AT2G20590, AT2G18600, AT3G29330, YSL5, GPK1, PRP40C, AHP3, AT2G31018, AT2G45860, AT1G15830, ORC3, CIPK18, AT5G23950, AT3G01705, ASD1, ABCB20, AT5G26731, AT5G02220, RAB8C, PREP2, AT2G43945, GSR2,
AT1G32410, AT3G44450, AT1G13540, AT2G14860, AT2G24700, CHX25, AT2G36340, AT3G05060, AT5G03100, MIR856, IMD3, GDU2, ADT5, UGT88A1, AT1G51730, AT4G20290, AT1G58230, PDS1, AT3G58210, MTM1, AT1G65270, YSL2, AT3G03140, AT5G11980, USP,
AT3G16280, AT1G50270, PUP6, AT4G40085, VAMP721, AT5G37485, CYP84A4, AT5G05530, AT5G56365, AT2G43260, AT3G07290, AT2G03821, GolS3, AT1G73240, ERF1-3, AT2G24560, AT1G60783, AT4G13918, MYB105, AT1G23640, SAM-2, AT1G21540, HDA9, AT2G24310, CCoAOMT1,
AT3G08640, BGLU45, MTPB1, AT1G07885, MFP2, WDR5b, AT4G11680, AT1G59790, GLP10, AT1G21590, CIPK8, AT5G35760, AT3G46160, RABA6a, AT1G15200, STR18, ACA7, AT1G74055, AT1G42120, AT3G58320, AT5G22200, AT1G72175, AT2G48121, KIPK, AT3G51135,
ABCI15, BLH6, AT5G56070, AT1G67635, AT1G02550, RPN10, RLP3, AT3G45443, AT2G23450, AT4G13820, AT2G01580, AT4G08210, emb1379, AT1G51210, AT2G36210, KEA1, AT3G07200, AT4G26370, scpl28, MIRO3, ABI2, AT3G22430, AT1G66110, AT5G38520, AT2G21200,
mSFC1, KCS16, AT1G76240, RECQSIM, BGLU36, AT5G60060, AT2G37480, CYCD4;2, AT2G25280, AT5G24820, cdc2cAt, AT4G13040, AT2G44330, AT1G50691, ATH13, AT2G29210, AT2G44430, AT2G22930, AT3G04500, AT5G66220, AT1G66060, RbcX2, AT3G57880, ABCB1, AT5G09655,
MSRB4, TLP1, AT1G08790, AT1G67930, AT4G39140, AT5G03250, AT3G01961, PGR5-LIKE A, RUS5, emb1427, AAE15, ACLB-2, AT2G18721, AT3G49551, AT5G48800, AT1G08710, MEE50, AT3G10116, AT5G15880, RHM1, AT4G02655, HTH, AT5G58620, AT1G22540, MAP1B,
LBD38, AT1G19970, WRKY65, CER4, AT1G75290, AT2G33705, AT1G72200, AT1G52680, LCV3, AT5G18910, AT4G36590, EMB3131, AT5G39230, AT2G45750, WAKL6, MIOX1, ABCI19, AT4G26375, PUB39, AT1G48740, WAKL5, AT4G39470, APT2, AT4G15120, PPCK2,
PRORP2, AT5G01870, AT5G37490, AT1G59780, AT4G18660, SPL4, NF-YC9, AT3G27570, AT1G61795, AT3G51410, RTFL15, AT5G64600, AT1G52415, AT1G22651, AT3G44700, AT3G43670, AT3G41768, FCA, AT1G10610, AT5G17850, AT1G11850, AT3G06620, AT4G12220, KAO2, AT3G26860,
ARR3, AT1G49210, AT4G19720, AT5G58575, WRKY56, AT1G69760, AT5G38790, RANGAP1, AT1G29370, AGD6, AT5G50370, AT4G26130, AT5G18150, PHT4;2, PERK3, AT3G50340, RAP2.6, XBAT34, AT1G27695, RHC1A, ELIP1, arpc2b, AT3G45880, MIR828, ADK1,
MCT1, AT1G44810, AT1G56233, AT5G42830, AT1G72240, PDF1A, AT3G03560, RALF1, AT3G24518, AT2G41170, MEMB11, AT3G28220, TPR14, AT2G17140, AT5G63350, cICDH, AT1G75650, CER9, AT4G26040, AT4G28330, ETFQO, AT4G36105, MIR831, NRT2.6, AT1G28600,
AT1G28281, AT5G17510, AT1G30130, AT5G61100, G6PD6, AT1G22410, RXF26, AT3G20220, AT1G79640, AT2G36290, AT4G28180, AT5G09820, AT4G16610, AT2G27240, KNAT7, HHP1, PRORP1, NAXT1, CML11, AT2G13422, AT3G28460, AT2G36770, AT4G17718, AT2G40802, AT1G01225,
AT3G30222, AT4G05040, PMI1, AT3G13240, HSP70, MEE20, AT2G13125, AT2G34970, SWEET14, AT5G03000, AT3G10810, CCH, FKBP13, AT1G60400, AT4G38780, SUB1, AT1G61670, MS2, AT1G50740, EXO70B1, AT1G20290, AT5G06980, TET13, AT1G26640, AT3G02390,
AT5G15870, ECHIA, ICU2, AT3G66652, RPN5B, AT3G60560, SBH2, AT4G24140, AT1G07020, SK2, AT5G28060, AT5G24500, AT5G59055, AT5G03700, AT5G53320, AT2G08986, DIR6, AT2G42520, AT3G57620, AT1G43765, AT1G03540, AT4G34960, AT1G02540, AT1G07702, ROP2,
AT1G49380, UGP3, AT3G50200, AT2G42310, AT3G50682, AT3G20850, HMGB5, AT1G03820, ATA1, AT5G58375, AT1G16350, AT5G62210, TRM20, EMB3135, AT3G02360, AT1G15280, AT2G22760, AT5G39570, AT1G26100, NAC014, AT5G48335, AT3G10845, AT1G33925, MLP34, HOG1,
IMPA-6, AT5G28520, AT1G74750, AT1G79190, AT1G64470, AT1G19980, AT1G29500, AT4G37409, ASA1, AGP19, AT5G23890, AT2G43261, AO4, AT5G42655, AT1G06630, VPS60.1, AT2G46850, AT3G04860, AT2G42835, AT5G61300, AT5G66240, AT5G66330, AT1G04230, AT5G35631, AT4G14746,
WNK10, AT1G80290, AT1G34040, ERF71, AT4G10080, iqd17, AT3G05990, AT3G62097, AT3G51660, AT4G16330, TOC120, AT3G14360, AT3G11210, AT3G01960, CBL1, DTA4, AT5G17010, AT4G11410, AT1G44191, AT1G28680, AT4G12545, AT5G23750, AT5G07940, AT4G15930, AT5G47000,
AT5G16250, PRA1.A2, AT3G60340, 4CL3, PUB9, AT4G16980, AT5G58530, AT5G35660, EXLA3, AT1G55535, LBO1, AT4G14200, LYK5, CYP96A9, AT1G09176, AT3G11395, LSH7, AT4G15545, AT1G70130, AT2G46520, BCAT-1, APG2, GPAT7, PSBW, HSL2,
AT4G14100, Pnsl5, RABG3c, AT4G12230, AT5G27370, AT5G10525, AT2G24280, TOPP1, AT3G11620, AT3G48550, PROPEP6, NADP-ME4, AT5G64090, AT2G43450, AT2G20940, AT1G16870, AT2G32430, AT5G03500, EME1A, AT4G24810, HMT3, AT5G38510, PHO2, AT2G41990, AT5G42232,
AT2G23690, AT4G13220, PTAC18, AT3G05390, AT1G34047, TUB3, AT5G02502, AT2G34740, AT1G16480, CM1, AT1G58070, AT3G50400, ADPG1, AT4G01730, AT5G22520, UMAMIT22, AT3G63400, LOS4, AT2G35585, AT4G02950, AT3G19910, AGP11, AT2G16365, AT1G77992, LPPgamma,
ARF17, AT5G43211, NS1, AT3G30805, AT1G80780, KUP6, PYL2, AT5G24760, rps15ab, ROC4, FRS7, AT3G52765, AT5G51770, AT1G27050, MAMI, NIT4, AT4G38660, AT5G03430, AT1G03660, LCR1, AT1G65870, ADT6, AT5G19210, CINV2, MYB84,
FTSH12, SWEET9, CPK14, PFA-DSP1, AT1G12650, AT4G02040, AT5G28500, AT1G24600, AT3G60238, ENODL14, NPC5, CYP705A1, AT3G59620, AT3G09980, AT4G28181, MYB89, CYP711A1, AT3G60110, YLS5, GPX2, AT1G72070, AQI, AT5G13830, AT4G38950, AT2G31005,
UGT73B4, AT1G15250, TPS4, AT3G53600, AT5G04810, AT1G03700, AT5G52270, AT2G14255, AT3G25030, AT5G06190, TBL30, AT3G43280, ASP5, AT4G32120, AT3G45040, PSAT, NF-YC5, AT4G01260, CRK37, AT1G18170, AT1G33709, IRX12, FAP1, AT5G50420, DRP4A,
RFC3, AT4G28300, AT1G79120, PDIL5-3, MPK6, AT5G63410, AT2G48130, AT2G45300, AT1G64255, FER, DRP4C, AT2G38830, AT5G19060, AT4G16970, LysoPL2, AT5G66710, AT1G62770, AT1G67180, AT1G04910, AT4G31450, AT5G13720, AT3G20557, AT1G61050, EDS1, VAD1,
GC5, AT4G36190, GATA10, AT1G53970, TIL1, AT5G43100, AT4G16070, AGP10, STP12, AT1G16210, NCED5, AT3G50840, AT1G68070, AT1G34640, RTH, MEE47, AT4G05632, AT4G39756, ATGA2OX1, AT5G03420, AT3G12170, AT4G01910, ATRAD17, AT5G18920, DHAR1,
AT1G71070, APS2, VAP27-1, GRP20, AT2G31981, DRM3, CSI1, NF-YC6, AT5G11070, AT5G58570, AT1G26550, MCCA, AT1G26218, AT3G45710, SGT1B, SCO2, AT2G19750, URE, WIT1, AT4G19829, AT5G41270, AT2G46320, AT5G05945, AT5G22550, OBF5,
AT5G60590, UGT78D1, AT2G19360, AT2G38304, ZFWD1, PRA1.G2, FLA13, ACBP1, AT4G10603, AT1G66810, AT4G03505, MIR157c, AT2G24600, LP1, AT1G67700, AT1G78400, AT1G05330, AT3G18215, AT5G60240, AT5G55340, AT3G58930, ACR6, AGP21, AT2G32050, TIFY8,
GEA6, MAF1, UGD2, AT2G21480, AT3G62590, PBRP, AT2G31800, TIP5;1, CCT2, FRO8, CLPP4, CYCP3;2, PCL1, MYB65, MTHFR1, AZG1, RGS1, HRB1, AT5G47250, AT1G56140, AT4G10510, AT1G62978, OFP15, AT4G13450, AT5G10770,
AT5G07400, AT1G31319, RPS5B, AT1G56460, ERF12, MBP1, AT1G23590, IMPA-7, ATCSLB05, AT2G18720, scpl29, AT3G44230, PP2-B7, EXPA16, AT5G51830, AT2G42990, AT2G47360, AT1G22980, SPT42, AT3G20260, ATIM, AT1G51310, LEA7, AT3G61670, AT3G41762,
BCE2, AT4G00234, AT4G38710, ADSS, AT2G40650, AT5G44350, AT2G15695, AT4G01700, AT1G77060, UBA 2, AT4G23760, FUT12, AT2G33855, AT1G73980, AT5G65620, PGK, AT3G02420, AT1G73320, AT1G58242, AT2G36145, CSA1, AT3G52260, AT5G60310, AT1G48980, AT5G20550,
P1R1, AT1G49650, VAMP714, AT3G11780, SPPA, PUM20, AT4G38215, ATR2, AT2G44320, AT1G77520, SMT1, AT4G37290, AT1G28830, AT3G22121, AT5G04160, AT5G60010, AT5G65170, AT4G34550, KNAT3, BARD1, AT1G10040, AT1G33170, AT3G42390, AT5G48790, AT1G66310,
AT2G28060, MTO1, CB5-C, AT4G22470, CK1, AT4G32870, AT1G23850, FaTA, AT5G39770, AT4G22485, HTA12, AT5G05130, AT2G40990, AT5G45475, IRX3, IRX9, AT4G00200, AT5G66120, LCR4, AT1G78110, AT5G43403, AT3G50420, B120, AT3G46410, ATKDSA2,
AT2G22590, AK-LYS1, AT5G50990, NF-YC1, AT5G19485, MPK19, ET2, AT5G25750, GRF7, AT3G06470, AT1G52140, EMB3119, TRM14, AT3G21650, SMT2, GAUT11, MYB49, AT5G42360, TRP1, AT2G43780, AT3G57110, AT3G28720, AT5G10740, AT3G13227, PGDH,
AT4G19925, WAG1, AGP9, AT5G16920, AT4G29260, AT5G06930, CLE4, AT3G01820, AT5G06540, AT4G10400, bZIP48, ARAC5, AT3G48390, AT5G67290, PPD1, AT5G53330, bZIP6, CINV1, AT5G10980, AT5G19670, AT5G59460, AT1G06645, AT5G11225, AT4G26220, SCC3,
AT1G22067, AT1G49230, AT3G52130, AT4G32785, AT5G59050, AT3G55735, AT2G22905, AT5G55860, AT1G21722, ESP, APG5, AT2G42270, AT5G43245, AT1G61590, AT4G28450, G6PD4, DEG15, AT3G19184, AT2G15580, AT1G68660, AT4G00695, CBL, RALFL22, AT3G09320, GGT3,
AT2G35765, WIN2, TAFII21, AT3G29680, AT1G22403, ACLA-2, CLPS3, AT5G61520, AT5G38980, AT1G16960, AT5G19390, AT4G38790, AT5G14160, AT2G37030, LDOX, CYP71A28, ABCG16, AT3G22620, CPI1, PP2-B14, AT2G47530, AT5G37410, AT1G74050, NTMC2T5.2, EXPA10,
AT1G35180, AT4G15820, AT1G34270, AT1G59453, AT5G60710, AT1G74250, AT2G25210, AT1G02380, AT5G67220, AT1G63080, PUP3, AT1G18265, AT3G03030, AT5G23180, AT1G75170, AT1G16310, IMS1, PAP8, LARP1a, PEN2, AT1G48570, WLIM1, WRKY62, PPD6, GSTF9,
PSL4, AT1G25530, PK1, AT2G35580, TRX-M4, AT3G63320, AT5G25840, AT5G41675, AT5G13900, CPUORF47, AT3G56230, AT1G12460, AT5G55010, PRK, AT1G13910, NAC001, TFL1, AT4G26940, AT2G40660, AT5G13920, AT3G46310, RA-5, AT1G66245, AT1G26515, AT3G51644,
AT5G50100, AT1G53340, AT2G47640, AT2G42150, UXS3, AT3G06105, AT1G72350, ATCAD4, BIO1, AT5G42785, CBR, CDF1, PUT1, AT3G11800, FUT3, KCO3, EMB1080, PHT2;1, RLK1, AT4G40045, AT5G57820, FRO6, PMT1, AT2G18770, DHNAT1,
RWA4, TBL31, BSK9, scpl10, STH, PYR6, AT5G02990, AT2G30350, AT2G42390, SYP122, AT1G12451, ALDH3H1, NIMIN-3, AT2G44730, AT4G35980, AT5G51580, AT3G51650, sks8, AT4G38040, AT1G24267, AT2G43220, AT5G47260, AT5G37480, RS40, FRS8,
AT4G11690, AT5G17160, TTG2, SSR16, KCS12, AT5G07475, AT2G01023, AT1G06240, AT1G74545, AT1G26590, CAD9, AT3G61320, AT5G58640, AT1G19930, AT1G15270, AT2G46220, AT2G15260, AT5G55220, MIR167b, AT4G16550, AT4G03940, WRKY39, AT3G11100, KUP5, AT3G08570,
AT1G72840, AT2G47320, AT1G53550, AT1G03070, ILL6, AT5G01020, AT3G25855, AT5G52790, AT5G64401, EMB1290, UGE1, AT1G34350, TBL3, AT4G05340, AT3G52460, AT4G36440, AT2G31670, AT4G03380, AT2G43160, AT4G01740, AT1G18720, Cand6, AT1G04778, AT1G11340, SEP2,
AT3G47000, AT2G46550, AT5G14150, INV-E, AT3G18250, CER1, AT5G09630, AT1G75640, ASP4, DDL, TPX1, AT2G22370, CYP86B1, FTSH11, AT1G53345, LTP6, AT5G17847, MCA2, AGL77, AT2G31141, UBQ9, AT5G36930, AT3G05858, LCL1, AT5G05100,
ATG8G, G6PD3, MIR159a, AT3G14960, AT3G54085, AT3G60760, AT2G16019, EC1.3, AT2G22750, AT1G43171, AT1G72900, GSTU8, TO2, PGM, AT1G30300, AT3G50030, MEE32, AT2G19000, ATL43, AT5G66211, AT1G33080, GulLO5, RCI2B, ADR1, PTAC5,
AT1G12570, AT3G01980, LSMT-L, AT3G41979, AT1G32520, AT4G38350, AT3G19360, AT5G29054, NP3, AT2G34380, FIP2, AT2G39110, OFP9, CHIL, AT1G01350, AT5G66230, PRR2, AT1G69080, AT1G47970, HMA1, AT4G26880, AT2G38900, AT2G27980, AT2G31010, ABCG6,
DEG9, SRO5, AT4G09810, AT1G70810, AT3G27200, AT1G14170, MAC3B, ACLB-1, AT4G35170, AT5G14990, AT3G01270, MUB6, AT1G63550, AT2G21760, AT1G11785, AT3G16940, AT4G38030, AT1G14430, AT3G03150, AT5G24610, WRKY25, IMPL2, AT5G55750, AT3G06870, AT1G11270,
IAA15, UGT89B1, AT5G23280, RABA5a, AT4G18090, AT5G67340, CYSC1, CYSD1, AT1G37020, AT1G34010, At1g78690p, PGSIP3, GCL2, HSD3, MIR839, AT4G10820, AT5G22700, AT4G03410, AT5G40270, AT5G39010, AT3G57250, AT2G27700, AT1G44970, AT5G58100, ACLA-3,
AT2G43760, AT4G25320, PECT1, AT1G48830, DFB, AT1G70340, AT1G11230, FLA1, BIN4, AT1G75800, AT3G27600, AT1G24140, C4H, MIR447c, AT3G11285, AT3G26115, AT5G61865, APX1, AT5G34829, AT3G01310, HCT, AT2G22890, MIR835, ADT4, AT5G26050,
AT4G16530, AT5G22810, FAAH, AT5G51380, HSL1
